Organism: Homo sapiens
Source: Human Reference Atlas ASCT+B tables
Organ: allen brain
References: Siletti, Kimberly et al. 2022. "Transcriptomic diversity of cell types across the adult human brain." bioRxiv. https://doi.org/10.1101/2022.10.12.511898; https://doi.org/10.1101/2022.10.12.511898

Gene markers (3):
RP11-60A8.1 LINC02153 NTS

Cell type: CA13_185, allen brain
Located in: hippocampal gyrus (formation)
